# Cell-Cell communication

Organism: Rattus norvegicus
Source: Reactome, Enrichment Map gene sets
Note: members projected from human orthologs

Genes (194):
Sp1, Fyn, Suz12, Ctsb, Cdh13, Dnttip1, Psmd12, Cdh1, Vasp, Ctbp1, Spcs3, Grb2, Ctnnb1, Pomt1, Cdh18, H2ac10, Eed, Banp, Psmc3, Mtbp, Mdm2, Spcs1, Adrm1, Cdh3, Psmb5,
Psmd14, Ctss, Psma6, Prkci, Ubc, Cdh11, Tesk1, Dad1, Parvb, Psmb2, Sdk2, Smarca4, Psmd1, Sec11c, Arhgap32, Nectin1, Ilk, Psmd7, Hdac2, Zmym2, Hist1h2bo, Pard6b, F11r, Nphs1, Sec11a,
H3f3b, Psmd11, Psmd6, H2ab2, H2ac4, Itgb1, Prkcsh, Angptl4, Nck1, Pard3, Cdh2, Fblim1, Cdh24, Cts7l2, Psmc1, Rbbp7, Zeb1, Adam19, Ctnnd1, Psmd2, Cd47, Psmc2, AABR07008876.1, Psmb6l1, Pcsk6,
Dst, H2ac18, Jup, Nectin3, Adam33, Ganab, Furin, Psmd8, Kdm1a, Psmb7, Ezh2, Nectin2, Dnm2, Flna, Ddost, H4c1, Psmb4, Lims2, Cdh17, Kmt5a, Sirt1, H2ax, Pcsk7, Mogs, Cdh7,
Fermt2, Itga6, Itgb4, Megf6, Cd151, Psmb1, Psma1, Kirrel3, Ctbp2, Ostc, Psmd13, Col17a1, Psma2, Sdk1, Psmb3, Cadm2, LOC100909964, Amot, Ubbl1, Nck2, Csnk2b, ENSRNOG00000066901, Flnc, Psmc5, Hist1h2bq,
Cdh8, Cdh15, Eps15, Cdh5, Skap2, Cdh6, Actn1, Cbll1, Cdh10, Parva, Tle1, Rpn2, Afdn, Kirrel1, Cdh9, Psmc6, Sirpb2, Plec, Cadm3, H2bc12, Pvr, H3c15, Iqgap1, Twist1, Kirrel2,
Fyb1, Vcl, ENSRNOG00000062927, Tmem258b, H2aj, Psmc4, Psmd3, Cdh12, Psma4, Sirpal1, Cadm1, H2bc27, Rsu1, Nectin4, Pip5k1c, Pard6a, Sirpa, Lims1, Spcs2, Ang2, H2az2, Psmb6, Ost4, Psma3, Mphosph8,
Tyrobp, Rps27a, Rpn1, Ptk2b, Csnk2a1, Pxn, Pomt2, Stt3a, Zeb2, Psma5, Hdac1, Pard6g, Psma7, Ubb, Csnk2a2, Canx, Arhgef6, H2bc1, Hist1h2bc

Identifier: R-RNO-1500931.1
